# Hereditary Malignant Neoplasm

Organism: Homo sapiens
Source: Enrichr library DisGeNET
Set type: genes associated with a disease
Resource: https://www.disgenet.org

Genes (61):
- NFE2L2 (NFE2 like bZIP transcription factor 2)
- RET (ret proto-oncogene)
- ATM (ATM serine/threonine kinase)
- CALCA (calcitonin related polypeptide alpha)
- MYC (MYC proto-oncogene, bHLH transcription factor)
- ABCA4 (ATP binding cassette subfamily A member 4)
- AR (androgen receptor)
- MEN1 (menin 1)
- VHL (von Hippel-Lindau tumor suppressor)
- FLCN (folliculin)
- ERBB2 (erb-b2 receptor tyrosine kinase 2)
- MUTYH (mutY DNA glycosylase)
- CDKN2A (cyclin dependent kinase inhibitor 2A)
- CHEK2 (checkpoint kinase 2)
- BARD1 (BRCA1 associated RING domain 1)
- TEP1 (telomerase associated protein 1)
- MDM2 (MDM2 proto-oncogene)
- PALB2 (partner and localizer of BRCA2)
- NLRP2 (NLR family pyrin domain containing 2)
- BRCA1 (BRCA1 DNA repair associated)
- HNRNPA3 (heterogeneous nuclear ribonucleoprotein A3)
- HNRNPA3P1 (heterogeneous nuclear ribonucleoprotein A3 pseudogene 1)
- PDXP (pyridoxal phosphatase)
- NBN (nibrin)
- PRKAR1A (protein kinase cAMP-dependent type I regulatory subunit alpha)
- MRC1 (mannose receptor C-type 1)
- CDC73 (cell division cycle 73)
- APC (APC regulator of Wnt signaling pathway)
- CDH1 (cadherin 1)
- BLM (BLM RecQ like helicase)
- SDHB (succinate dehydrogenase complex iron sulfur subunit B)
- MRE11 (MRE11 double strand break repair nuclease)
- CAPN10 (calpain 10)
- XYLT2 (xylosyltransferase 2)
- TOPBP1 (DNA topoisomerase II binding protein 1)
- BRCA2 (BRCA2 DNA repair associated)
- PMS2 (PMS1 homolog 2, mismatch repair system component)
- BRAF (B-Raf proto-oncogene, serine/threonine kinase)
- RAD51 (RAD51 recombinase)
- MUC1 (mucin 1, cell surface associated)
- GABPA (GA binding protein transcription factor subunit alpha)
- CYGB (cytoglobin)
- EYA4 (EYA transcriptional coactivator and phosphatase 4)
- TP53 (tumor protein p53)
- KRAS (KRas proto-oncogene, GTPase)
- IGF1 (insulin like growth factor 1)
- MSH6 (mutS homolog 6)
- MAP3K11 (mitogen-activated protein kinase kinase kinase 11)
- MLH3 (mutL homolog 3)
- PTEN (phosphatase and tensin homolog)
- ARL11 (ARF like GTPase 11)
- GCG (glucagon)
- CDKN2B (cyclin dependent kinase inhibitor 2B)
- TCHP (trichoplein keratin filament binding)
- RAD50 (RAD50 double strand break repair protein)
- BAP1 (BRCA1 associated deubiquitinase 1)
- MSH2 (mutS homolog 2)
- TGFBR1 (transforming growth factor beta receptor 1)
- MET (MET proto-oncogene, receptor tyrosine kinase)
- NF2 (NF2, moesin-ezrin-radixin like (MERLIN) tumor suppressor)
- MLH1 (mutL homolog 1)
